Organism: Homo sapiens
Source: miEAA, miRTarBase mature

microRNAs (71):
- hsa-miR-6799-5p
- hsa-miR-2681-5p
- hsa-miR-6814-5p
- hsa-miR-30b-3p
- hsa-miR-4743-5p
- hsa-miR-3143
- hsa-miR-33b-5p
- hsa-miR-490-3p
- hsa-miR-383-3p
- hsa-miR-6511a-5p
- hsa-miR-335-5p
- hsa-miR-6780a-5p
- hsa-miR-1293
- hsa-miR-323a-5p
- hsa-miR-377-5p
- hsa-miR-3689a-3p
- hsa-miR-150-5p
- hsa-miR-6883-5p
- hsa-miR-4284
- hsa-miR-4766-5p
- hsa-miR-214-5p
- hsa-miR-149-3p
- hsa-miR-6516-5p
- hsa-miR-34b-3p
- hsa-miR-4483
- hsa-miR-301a-5p
- hsa-miR-302c-5p
- hsa-miR-3689b-3p
- hsa-miR-2467-3p
- hsa-miR-3127-5p
- hsa-miR-26b-5p
- hsa-miR-4728-5p
- hsa-miR-3192-5p
- hsa-miR-24-3p
- hsa-miR-1273h-5p
- hsa-miR-6847-3p
- hsa-miR-564
- hsa-miR-650
- hsa-miR-146a-3p
- hsa-miR-6811-3p
- hsa-miR-2116-3p
- hsa-miR-4713-5p
- hsa-miR-7106-5p
- hsa-miR-6086
- hsa-miR-6499-3p
- hsa-miR-455-3p
- hsa-miR-593-3p
- hsa-miR-3689c
- hsa-miR-3691-3p
- hsa-miR-4653-5p
- hsa-miR-301b-5p
- hsa-miR-1290
- hsa-miR-6514-3p
- hsa-miR-6779-5p
- hsa-miR-6823-5p
- hsa-miR-6843-3p
- hsa-miR-1910-3p
- hsa-miR-3921
- hsa-miR-7851-3p
- hsa-miR-3612
- hsa-miR-6807-5p
- hsa-miR-1827
- hsa-miR-3614-5p
- hsa-miR-541-5p
- hsa-miR-6842-5p
- hsa-miR-6785-5p
- hsa-miR-6500-3p
- hsa-miR-6848-3p
- hsa-miR-532-3p
- hsa-miR-4257
- hsa-miR-1264

microRNA set: ULK2
